Organism: Caenorhabditis elegans
Source: Gene Ontology annotations
Aspect: cellular component
Evidence codes: IBA biological aspect of ancestor; IEA electronic annotation

Genes annotated directly (2):
- elb-1 (Ubiquitin-like domain-containing protein): part of, IEA; IBA
- vhl-1 (von Hippel-Lindau tumor suppressor homolog): part of, IBA

GO term: VCB complex
A protein complex that possesses ubiquitin ligase activity; the complex is usually pentameric; for example, in mammals the subunits are pVHL, elongin B, elongin C, cullin-2 (Cul2), and Rbx1.
Identifier: GO:0030891
Synonyms: pVHL-elongin C-elongin B complex; VHL complex; von Hippel-Lindau tumor suppressor complex
Parent terms: is a cytoplasmic ubiquitin ligase complex
